Kinase: DMPK (DM1 protein kinase)
Species: Homo sapiens
Database: KEA3, STRING.bind library
Content: physical partners from STRING

Interacting proteins (16):
- LNX1 (ligand of numb-protein X 1)
- KIF16B (kinesin family member 16B)
- GRID2IP (Grid2 interacting protein)
- IGDCC3 (immunoglobulin superfamily DCC subclass member 3)
- A1BG-AS1 (A1BG antisense RNA 1)
- BIRC6 (baculoviral IAP repeat containing 6)
- SGK3 (serum/glucocorticoid regulated kinase family member 3)
- HSPB2 (heat shock protein family B (small) member 2)
- DLG5 (discs large MAGUK scaffold protein 5)
- PDZD2 (PDZ domain containing 2)
- DVL1 (dishevelled segment polarity protein 1)
- MAGI3 (membrane associated guanylate kinase, WW and PDZ domain containing 3)
- CASK (calcium/calmodulin dependent serine protein kinase)
- DVL2 (dishevelled segment polarity protein 2)
- PATJ (PATJ crumbs cell polarity complex component)
- DVL3 (dishevelled segment polarity protein 3)
